Gene list: GOBP_INTRACELLULAR_MONOATOMIC_ANION_HOMEOSTASIS
Species: Homo sapiens
Database: MSigDB 2026.2.Hs, GO biological process
Description: intracellular monoatomic anion homeostasis
Exact source: GO:0030002

Members (8):
- FASLG (Fas ligand)
- KCNE3 (potassium voltage-gated channel subfamily E regulatory subunit 3)
- KCNQ1 (potassium voltage-gated channel subfamily Q member 1)
- SLC12A2 (solute carrier family 12 member 2)
- SLC12A5 (solute carrier family 12 member 5)
- STK39 (serine/threonine kinase 39)
- TBXAS1 (thromboxane A synthase 1)
- WNK4 (WNK lysine deficient protein kinase 4)
